HYDRALAZINE HYDROCHLORIDE
Homo sapiens, DSigDB

Evidence: approved drug, PubChem bioassay activity

Targets (13):
- CYP3A4 (cytochrome P450 family 3 subfamily A member 4): Potency 31.6228 uM
- ABCB1 (ATP binding cassette subfamily B member 1)
- AHR (aryl hydrocarbon receptor): AhR Potency (uM) 8.63492 uM; Potency 9.6885 uM
- PPARD (peroxisome proliferator activated receptor delta): Potency 38.8952 uM
- TP53 (tumor protein p53): Potency 7.9433 uM; Potency 10.0 uM
- NFE2L2 (NFE2 like bZIP transcription factor 2): Ratio Potency (uM) 4.85577 uM
- VDR (vitamin D receptor)
- GAPDH (glyceraldehyde-3-phosphate dehydrogenase)
- NR1H4 (nuclear receptor subfamily 1 group H member 4): Potency 48.9662 uM
- ESR1 (estrogen receptor 1): Potency 8.6349 uM
- HSPB1 (heat shock protein family B (small) member 1): Ratio Potency (uM) 54.941 uM
- ATAD5 (ATPase family AAA domain containing 5): Potency 1.8002 uM; ATAD5 Potency (uM) 1.80025 uM
- SMN2 (survival of motor neuron 2, centromeric): Potency 6.3096 uM; Potency 12.5893 uM
